microRNA set: GO0043570 maintenance of dna repeat elements
Species: Homo sapiens
Database: miEAA, miRWalk GO mature

microRNAs (25):
hsa-miR-1-3p, hsa-miR-101-3p, hsa-miR-103a-3p, hsa-miR-106b-5p, hsa-miR-148b-3p, hsa-miR-155-5p, hsa-miR-15a-5p, hsa-miR-16-5p, hsa-miR-183-5p, hsa-miR-192-5p, hsa-miR-193b-3p, hsa-miR-196b-5p, hsa-miR-21-5p, hsa-miR-215-5p, hsa-miR-23b-3p, hsa-miR-26a-5p, hsa-miR-324-3p, hsa-miR-324-5p, hsa-miR-326, hsa-miR-345-5p, hsa-miR-34a-5p, hsa-miR-484, hsa-miR-615-3p, hsa-miR-877-3p, hsa-miR-92b-3p
